Gene list: SMARCB1
Species: Homo sapiens
Database: Harmonizome dataset NURSA Protein-Protein Interactions
Description: SWI/SNF related, matrix associated, actin dependent regulator of chromatin, subfamily b, member 1. The protein encoded by this gene is part of a complex that relieves repressive chromatin structures, allowing the transcriptional machinery to access its targets more effectively. The encoded nuclear protein may also bind to and enhance the DNA joining activity of HIV-1 integrase. This gene has been found to be a tumor suppressor, and mutations in it have been associated with malignant rhabdoid tumors. Two transcript variants encoding different isoforms have been found for this gene. [provided by RefSeq, Jul 2008] (NCBI Entrez Gene Database, 6598)
Link: http://www.ncbi.nlm.nih.gov/gene/6598
Set type: interacting protein
Association: protein-protein associations by co-occurrence of proteins in complexes recovered using IP-MS
Measurement: protein complex by immuno-precipitation followed by mass spectrometry

Genes (4):
- SMARCD2 (SWI/SNF related BAF chromatin remodeling complex subunit D2)
- SMARCD1 (SWI/SNF related BAF chromatin remodeling complex subunit D1)
- DPF2 (double PHD fingers 2)
- ARID1B (AT-rich interaction domain 1B)
